Gene set: negative regulation of lipase activity
Species: Homo sapiens
Database: Harmonizome dataset GO Biological Process Annotations 2023
Description: Any process that decreases the frequency, rate or extent of lipase activity, the hydrolysis of a lipid or phospholipid. (Gene Ontology, GO_0060192)
Link: http://amigo.geneontology.org/amigo/term/GO_0060192
Set type: biological process
Association: gene-biological process associations from curated gene annotations
Measurement: association by literature curation

Genes (9):
- ANGPTL3 (angiopoietin like 3)
- ANGPTL4 (angiopoietin like 4)
- APOA2 (apolipoprotein A2)
- APOC1 (apolipoprotein C1)
- APOC3 (apolipoprotein C3)
- HDAC9 (histone deacetylase 9)
- PLIN5 (perilipin 5)
- RGS2 (regulator of G protein signaling 2)
- SORT1 (sortilin 1)
